Disease: Chronic Alcoholic Hepatitis
Species: Homo sapiens
Database: DisGeNET, curated associations
UMLS: C0524610
Class: Disease or Syndrome

Associated genes (5):
- STS (steroid sulfatase): score 0.30; CTD; 1 papers
- CXCL8 (C-X-C motif chemokine ligand 8): score 0.30; CTD; 1 papers
- CCL5 (C-C motif chemokine ligand 5): score 0.30; CTD; 1 papers
- SULT1E1 (sulfotransferase family 1E member 1): score 0.30; CTD; 1 papers
- TNF (tumor necrosis factor): score 0.30; CTD; 1 papers
